Organism: Homo sapiens
Source: Enrichr library Rare Diseases AutoRIF ARCHS4 Predictions
Set type: genes associated with a disease
Resource: https://amp.pharm.mssm.edu/geneshot/

Genes (200):
ABCC1, ABCD1, ABL1, ACIN1, ACP5, AKT1S1, AMPD3, AP1B1, AP3D1, APH1A, ARHGEF11, ARHGEF2, ATXN2L, ATXN7L3, B4GALT5, BAG6, BAX, BCL3, BLTP2, C1QA, C1QC, CALR, CAPG, CAPZB, CARM1,
CCAR2, CCDC71, CCR5, CD14, CD68, CEBPB, CHERP, CHMP4B, CLCN7, CMTR1, CNOT1, CNOT3, CREG1, CTSB, CTSD, CTSL, CTSZ, CYFIP1, DCAF15, DHX37, DNM2, DOT1L, EHD1, EIF3B, EIF4G1,
ELF4, ELL, EMILIN2, EPOP, ERF, FBXL19, FCGRT, FLII, GAA, GAK, GANAB, GATAD2A, GCN1, GNAI2, GNB2, GPR84, GRAMD1A, GRINA, GRN, HCFC1, HDGF, HEXB, HIRA, HNRNPL, HNRNPUL1,
ICAM1, IER3, IFI30, IGF2R, INCENP, INTS1, IRAK1, ISY1-RAB43, ITGB5, KDM5C, KHSRP, KIFC1, KLF16, LAMP1, LASP1, LGMN, LHFPL2, LILRB4, LMNB1, LMNB2, LONP1, LRRC59, MAFG, MAN2B1, MAPKAPK2,
METRNL, MGAT1, MMP14, MMP19, MOGS, MSC, MYBL2, MYO9B, NACC1, NECTIN2, NELFB, NFKB2, NINJ1, NOP9, NPL, NUCB1, OGFR, PABPC4, PACSIN2, PBX2, PES1, PGD, PHRF1, PI4K2A, PILRA,
PLAUR, PLCB3, PLEKHM2, PLEKHO2, PLXND1, PNPLA6, PPIF, PPP6R1, PRKCSH, PRPF19, PRRC2A, PSAP, PSMD3, PTBP1, PTPN1, RAB35, RAB5C, RAB7B, RAPGEF1, RAVER1, RCC2, REXO1, RNF19B, RNPEP, SART1,
SBNO2, SCAF1, SDF4, SEC61A1, SENP3, SEPTIN9, SIGLEC1, SLC15A3, SLC16A3, SLC39A7, SLC4A2, SMG5, SND1, SPHK1, SRC, SRXN1, STAB1, STK40, STRN4, SUPT6H, SZRD1, TAOK2, TFE3, TICAM1, TKT,
TLN1, TMEM51, TMEM63B, TNIP1, TOM1, TPD52L2, TRAF7, TRIM25, TRIM28, TRIP10, TSPAN4, TTYH3, U2AF2, UBE2Z, UNC93B1, UPF1, VAC14, VARS1, VASP, VPS37C, VSIG4, WDR1, XAB2, YKT6, ZDHHC5

Gene list: Nonseminomatous germ cell tumor
